Gene set: PMC4077747-pone.0101306.pdf-0-Up-regulated
Species: Homo sapiens
Database: Enrichr library Rummagene signatures
Study: PMC4077747
Set type: gene sets mined from supplementary tables of open-access papers
Resource: https://rummagene.com/

Labelled up (11):
CABCOCO1, CCL18, CCL3, CCL3L1, CCL3L3, CLIP1, IRX6, KRTAP11-1, MMP25, PLEC, TNF
